Disease: amyotrophic lateral sclerosis type 18
Species: Xenopus tropicalis
Database: Alliance of Genome Resources disease annotations
Description: An amyotrophic lateral sclerosis that has material basis in mutation in the PFN1 gene on chromosome 17.
Identifier: DOID:0060209
Synonyms: ALS18; amyotrophic lateral sclerosis 18; PFN1-RELATED CONDITION
Parent terms: is a amyotrophic lateral sclerosis
Evidence codes: IEA electronic annotation

Associated genes (2):
- pfn1 (profilin 1): implicated via orthology, IEA based on PFN1 (Hsa)
- pfn4 (profilin family member 4): implicated via orthology, IEA based on PFY1 (Sce)
